# Ollier disease

Organism: Homo sapiens
Source: Enrichr library Rare Diseases GeneRIF ARCHS4 Predictions
Set type: genes associated with a disease
Resource: https://www.ncbi.nlm.nih.gov/gene/about-generif

Genes (200):
ABCD1, ACSL1, ADAM8, ADGRE2, ADORA2A, AMPD3, ANXA11, AP5B1, APOBR, AQP9, ARAP1, ARHGAP31, ARHGEF11, ARHGEF2, BCL3, C1QA, C1QC, C3AR1, C5AR1, CASP5, CCR1, CCR5, CCRL2, CD14, CD163,
CD274, CD4, CD40, CD68, CEBPB, CHMP4B, CHPF2, CREG1, CSF1R, CTDSP1, CTSB, CTSL, CTSZ, CXCL16, CXCL3, CYBA, CYTH1, CYTH4, DHX58, DRAM1, EFHD2, EHBP1L1, EHD1, ELF4, ELL,
EMILIN2, ENG, FCGRT, FMNL1, FMNL3, FOSL2, FTL, FURIN, GAA, GAK, GBP2, GMIP, GNAI2, GNS, GPR132, GPR84, GRAMD1A, GRINA, GRN, HCK, HELZ2, HEXB, HLA-A, HLA-E, ICAM1,
IER3, IFI30, IFNGR2, IGF2R, IL10RA, IL13RA1, IL4R, IRAK2, IRF5, ISY1-RAB43, ITGAX, LACTB, LAMP1, LAPTM5, LCP2, LGALS9, LILRB1, LILRB2, LILRB3, LILRB4, LITAF, LRP10, LYN, MAN2B1, MAP2K3,
MAPKAPK2, METRNL, MGAT1, MMP14, MMP19, MOB3C, MSC, MVP, MX2, MYO9B, N4BP1, NCF2, NFKB1, NFKB2, NFKBIE, NINJ1, NOD2, NPL, NUCB1, OGFR, OSCAR, PARP10, PARP12, PFKFB3, PIK3AP1,
PIK3R5, PILRA, PIM3, PLAUR, PLEKHM2, PLEKHO1, PLEKHO2, PML, PPP1R18, PRKCD, PSAP, PTGS2, PTPN1, RAB35, RAB5C, RAB7B, RAPGEF1, RELB, RHOG, RIPK1, RNF19B, SBNO2, SDF4, SECTM1, SIGLEC1,
SIGLEC9, SIRPA, SLAMF7, SLC15A3, SLC16A3, SLC2A6, SLC43A2, SNX9, SOCS3, SOD2, SPHK1, SPI1, SPSB1, SQOR, SRC, STAB1, STAT6, STK40, STX11, SUSD6, TAP1, TBC1D2B, TCIRG1, TEP1, TFE3,
TGFB1, THEMIS2, TICAM1, TLN1, TLR2, TMBIM1, TMEM127, TNF, TNFAIP2, TNFRSF14, TNFRSF1A, TNFRSF1B, TNIP1, TOM1, TRAF1, TRIM25, TRIP10, TYMP, TYROBP, UNC93B1, VASP, WDR1, ZC3H12A, ZNFX1, ZYX
